GO term: arginyl-tRNA aminoacylation
Species: Gallus gallus
Database: Gene Ontology annotations
Description: The process of coupling arginine to arginyl-tRNA, catalyzed by arginyl-tRNA synthetase. The arginyl-tRNA synthetase is a class-I synthetase. The activated amino acid is transferred to the 2'-OH group of an alanine accetping tRNA. The 2'-O-aminoacyl-tRNA will ultimately migrate to the 3' position via transesterification.
Identifier: GO:0006420
Parent terms: is a tRNA aminoacylation for protein translation
Aspect: biological process
Evidence codes: IEA electronic annotation; ISS sequence or structural similarity

Genes annotated directly (3):
- DALRD3 (DALR anticodon binding domain containing 3): involved in, IEA
- RARS (arginyl-tRNA synthetase): involved in, IEA; ISS
- RARS2 (arginyl-tRNA synthetase 2, mitochondrial): involved in, IEA
